# TG(22:2(13Z,16Z)/18:1(9Z)/22:6(4Z,7Z,10Z,13Z,16Z,19Z))

Organism: Homo sapiens
Source: Harmonizome dataset HMDB Metabolites of Enzymes
Set type: metabolite
Association: protein-metabolite associations by manual literature curation
Measurement: association by literature curation

Genes (34):
DGAT2, CES1, MGLL, PLB1, LIPE, PNLIPRP1, APOE, P4HB, LPL, CPT1B, MOGAT2, CD36, APOA1, APOC3, PNPLA4, PNLIP, APOA5, PNLIPRP2, LIPG, PNPLA3, LIPA, MOGAT1, APOA4, LIPF, DGAT1,
APOB, CPT2, CPT1A, MTTP, CETP, SLC27A1, CEL, LIPC, MOGAT3

Link: http://www.hmdb.ca/metabolites/HMDB54449
